TCA cycle II (plants and fungi)
Saccharomyces cerevisiae, YeastCyc, ConsensusPathDB

Genes (16):
IDH1 IDH2 MDH3 MDH1 CIT2 CIT3 CIT1 KGD2 MDH2 KGD1 LSC1 ACO1 FUM1 LSC2 LPD1 ACO2
